# miR-9

Organism: Homo sapiens
Source: LncTarD

Negatively regulated targets (1):
- MALAT1 (metastasis associated lung adenocarcinoma transcript 1): Osteosarcoma, cell invasion(+);cell metastasis(+);cell proliferation(+);epithelial to mesenchymal transition(+); PMID 25592968
